phosphatidylinositol biosynthetic process (GO:0006661)
Drosophila melanogaster, FlyEnrichr library GO Biological Process GeneRIF Predicted zscore

Set type: genes predicted for the term from their co-expression with genes already linked to it

Genes (49):
mle tefu S1P aPKC SCAR Src42A chico robo1 Nipped-A PlexB l(2)gd1 Dbp80 babo Zyx Brf Chc Ada2a Gprk2 Kdm2 EcR bchs Dg Pak Ephrin disp
kug 14-3-3zeta wdb AGO1 Hem unc-5 fru DCP2 bun mop Fak DIP2 pigs sbr Dark Eph sd Mkk4 RasGAP1 Lrrk wnd Sara Nipped-B Wnt5
